Organism: Arabidopsis thaliana
Source: miEAA, miRBase Cluster precursor

microRNAs (3):
ath-MIR399d, ath-MIR399e, ath-MIR399f

microRNA set: chr2 14442978 14445114
